Gene-disease associations from all sources, text mining included, DisGeNET
Organism: Homo sapiens

Mixed medullary-follicular carcinoma: CALCA
Mixed phenotype acute leukemia T/myeloid: ERCC2, GATA3
Mixed respiratory and metabolic acidosis: RYR1, AARS2, SERAC1, TMEM151B
Mixed sclerosing bone dystrophy: LEMD3
Mixed type cataract: OGG1, SOD1
Miyoshi Muscular Dystrophy 3: ANO5, ANO1
Mizuo phenomenon: RS1
Mobility Limitation: APOE, ABCB6, PLF
Mobility poor: COPD
Mobius II syndrome: REV3L, PLXND1
Moderate Hepatic Insufficiency: AGT, GPT, NR3C2
Moderate chronic obstructive pulmonary disease: VEGFA, DUOX1
Moderate dementia: ACHE, APOE, BCHE, CYP2D6
Moderate depression: NR3C2
Moderate drinker: ST6GAL1
Moderate expressive language delay: DYRK1A, MED13
Moderate hearing impairment: MYO7A, PTCH1
Moderate hereditary factor VIII deficiency disease: COX8A, F8, VWF, IL11
Moderate intrauterine growth retardation: ALG1
Moderate myopia: CTNND2, DKK1
Moderate nonproliferative diabetic retinopathy: PDR
Moderate receptive language delay: SH2B1
Moderately Differentiated Hepatocellular Carcinoma: PCNA
Moderately short stature: RUNX2, COL10A1, HOXD13, SELENOI, SLC39A13
Modic type vertebral endplate changes: PTPRD
Molluscoid pseudotumors: COL3A1, COL5A1, COL5A2, PLOD1, ZNF469
Molluscum contagiosum skin infection: FLG
Molybdenum Cofactor Deficiency, Complementation Group A: MOCS1, MOCS2
Molybdenum Cofactor Deficiency, Complementation Group B: MOCS2
Molybdenum Cofactor Deficiency, Complementation Group C: GPHN
Monckeberg Medial Calcific Sclerosis: MGP, TNFRSF11B, PODXL, SPARC, TNF
Mondini defect: SLC26A4
Mongolian Spot: ATP5F1D, GNPTAB, GNAQ, RREB1, CCND1
Monilethrix: KRT81, KRT83, KRT86, DSG4, KRT80
Monochromatopsia: CNGA3, GNAT2, PDE6H, ATF6, CNGB3
Monoclonal immunoglobulin M proteinemia: MYD88
Monoclonal mast cell activation syndrome: KIT
Monoclonal paraproteinemia: MYD88
Monocular strabismus: RHO, GATAD2B
Monocytopenia: GATA2, WAS
